Transcription factor: ETV7 (ETS variant transcription factor 7) (part 2 of 2)
Species: Homo sapiens
Database: TFLink, small- and large-scale evidence

Targets, continued:
NAPEPLD, NAPRT, NASP, NAT10, NATD1, NAV1, NBEAL1, NCAPD2, NCAPD3, NCAPG, NCAPH, NCBP1, NCBP2, NCBP2AS2, NCK1, NCLN, NCOA3, NCOA4, NCOA5, NCOA7, NCOR2, NCSTN, NDC1, NDEL1, NDFIP2,
NDOR1, NDRG1, NDUFA10, NDUFA11, NDUFA13, NDUFA2, NDUFA3, NDUFA5, NDUFA7, NDUFA8, NDUFA9, NDUFAB1, NDUFAF1, NDUFAF2, NDUFAF3, NDUFAF5, NDUFAF7, NDUFAF8, NDUFB1, NDUFB2, NDUFB6, NDUFB7, NDUFC1, NDUFS1, NDUFS2,
NDUFS3, NDUFS4, NDUFS5, NDUFV1, NEDD4, NEDD4L, NEDD8, NEDD8-MDP1, NEK10, NEK2, NEK9, NELFE, NEMP1, NET1, NEURL2, NEURL4, NF2, NFATC4, NFE2L2, NFIA, NFIX, NFKB1, NFKBIB, NFKBID, NFKBIZ,
NFX1, NFYC, NGDN, NGRN, NHEJ1, NHLRC1, NHLRC2, NHP2, NID2, NIP7, NIPAL3, NIT1, NKAPD1, NKIRAS1, NLK, NLN, NME1, NME2, NME9, NMNAT1, NMRAL1, NOA1, NOAZFP, NOC4L, NOD1,
NOL10, NOL6, NOL8, NOL9, NOLC1, NOM1, NOP10, NOP14, NOP2, NOP53, NOP9, NOSIP, NOSTRIN, NOX1, NPAS1, NPAS3, NPC1, NPHP1, NPM1, NPM3, NPRL3, NR1H2, NR2F1, NR2F2, NR3C2,
NR5A2, NR6A1, NRAS, NRDC, NRDE2, NRL, NRN1, NRP1, NRSN2, NSA2, NSD3, NSMCE1, NSMCE2, NSMCE3, NSRP1, NSUN2, NSUN3, NSUN6, NTHL1, NTPCR, NUBP1, NUBP2, NUBPL, NUCB2, NUDC,
NUDCD1, NUDT1, NUDT13, NUDT2, NUDT5, NUDT6, NUDT9, NUF2, NUFIP1, NUFIP2, NUMB, NUP133, NUP160, NUP214, NUP42, NUP43, NUP62CL, NUP85, NUPR1, NUSAP1, NUTF2, NUTM1, NVL, NWD1, NXN,
NXPE1, NXPE4, NXT1, NXT2, OAS1, OAZ3, OBI1, ODF2, ODR4, OGDH, OIP5, OLA1, OPA1, ORC2, ORC4, ORC6, ORMDL2, ORMDL3, OS9, OSBP, OSBPL10, OSCAR, OSCP1, OSGEPL1, OST4,
OSTC, OTUB1, OTUD5, OTULIN, OVCA2, OXA1L, OXSR1, P4HB, PAAT, PABIR1, PABPC1, PACRGL, PACSIN2, PADI4, PAF1, PAFAH2, PAIP2, PAIP2B, PAK4, PALB2, PAM, PANK4, PAPOLA, PAPOLG, PARD3B,
PARD6A, PARK7, PARL, PARN, PARP12, PARP6, PARP9, PARS2, PASK, PATL1, PBRM1, PBX1, PBX4, PC, PCGF1, PCID2, PCK1, PCLAF, PCM1, PCNP, PCNX3, PCNX4, PCSK5, PCSK9, PCYOX1L,
PDAP1, PDCD10, PDCD11, PDCD6, PDCD6IP, PDCL, PDE12, PDE4A, PDE4D, PDE6D, PDE7A, PDE8A, PDE9A, PDK2, PDSS1, PDSS2, PEAK1, PEF1, PELP1, PEMT, PER1, PES1, PET100, PET117, PEX11A,
PEX11B, PEX11G, PEX12, PEX16, PEX19, PEX26, PEX3, PFAS, PFDN1, PFDN5, PFDN6, PFKFB2, PGAP4, PGBD1, PGBD4, PGLS, PGM2L1, PGRMC2, PGS1, PHAX, PHB1, PHB2, PHF1, PHF13, PHF14,
PHF23, PHGDH, PHLDA2, PHLPP1, PHLPP2, PHOSPHO2, PHYKPL, PICK1, PIDD1, PIERCE2, PIF1, PIGC, PIGF, PIGG, PIGH, PIGK, PIGL, PIGO, PIGT, PIGU, PIH1D1, PIH1D2, PIK3C2A, PIK3C2B, PIK3C3,
PIK3IP1, PIK3R2, PIK3R3, PIK3R4, PIKFYVE, PIM1, PIMREG, PIN1, PINX1, PIP5K1A, PIP5K1B, PISD, PITPNM1, PITX2, PJA2, PKIG, PKM, PKP2, PLAA, PLAC8, PLAG1, PLBD1, PLD1, PLEKHA1, PLEKHA8,
PLEKHB2, PLEKHG3, PLK2, PLK3, PLK4, PLPBP, PLRG1, PLS1, PLSCR4, PLXNB1, PMEL, PMF1, PMM2, PMPCA, PMPCB, PNO1, PNPLA6, PNPO, PNPT1, PNRC2, POC1B, POC1B-GALNT4, POFUT2, POLD2, POLD3,
POLDIP2, POLE3, POLG, POLH, POLI, POLL, POLQ, POLR1A, POLR1B, POLR1H, POLR2A, POLR2B, POLR2F, POLR2H, POLR2K, POLR2M, POLR3A, POLR3B, POLR3D, POLR3F, POLR3GL, POLRMT, POMT2, PON2, POR,
POT1, PPA2, PPAN, PPARA, PPCDC, PPFIA3, PPFIBP2, PPIA, PPIB, PPIC, PPID, PPIG, PPIH, PPIL2, PPIL4, PPM1B, PPM1G, PPM1K, PPOX, PPP1R10, PPP1R12B, PPP1R12C, PPP1R15A, PPP1R16A, PPP1R21,
PPP1R3F, PPP1R7, PPP1R8, PPP2CA, PPP2R1A, PPP2R5B, PPP3CA, PPP3CB, PPP4R3B, PPP5D1P, PPP6C, PPP6R1, PPP6R2, PPRC1, PPT2, PPWD1, PQBP1, PRC1, PRCC, PRDM1, PRDX2, PRIM1, PRIM2, PRKAB2, PRKACA,
PRKAR1A, PRKCE, PRKCI, PRKRIP1, PRLR, PRMT6, PRMT7, PROKR1, PROSER3, PRPF18, PRPF19, PRPF3, PRPF38B, PRPF4, PRPF40B, PRPF6, PRPSAP1, PRPSAP2, PRR13, PRR14L, PRR15, PRR3, PRR5L, PRRC2A, PRRG2,
PRRT1, PRSS3, PRUNE1, PSAP, PSEN1, PSENEN, PSIP1, PSMA1, PSMA2, PSMB4, PSMB6, PSMB7, PSMB9, PSMC1, PSMC2, PSMC3, PSMD10, PSMD13, PSMD4, PSMD7, PSMD8, PSMD9, PSME3, PSME3IP1, PSMF1,
PSMG1, PSMG3, PSPH, PSTK, PTBP1, PTCD1, PTCD3, PTDSS1, PTDSS2, PTEN, PTGES3L, PTGR2, PTK2B, PTK6, PTMA, PTOV1, PTPA, PTPN1, PTPN11, PTPN12, PTPN13, PTPN2, PTPN4, PTPRF, PTPRG,
PTPRO, PTRH2, PTRHD1, PUF60, PUM1, PURB, PUS3, PWP1, PWWP2A, PXT1, PYROXD1, PYURF, R3HDM1, RAB11A, RAB11B, RAB11FIP2, RAB1A, RAB25, RAB28, RAB29, RAB30, RAB3C, RAB3D, RAB3GAP1, RAB4A,
RAB5B, RAB8B, RABAC1, RABEPK, RABGEF1, RABGGTB, RACK1, RAD1, RAD51AP1, RAD52, RAD54B, RAD9A, RAET1L, RAF1, RAG1, RAI14, RALA, RALB, RALBP1, RALGAPA1, RALGAPB, RALY, RAMAC, RANBP10, RANBP2,
RANBP6, RANGAP1, RAP2A, RARS1, RASA1, RASSF6, RB1CC1, RBAK, RBAK-RBAKDN, RBBP4, RBBP5, RBBP8, RBIS, RBKS, RBL1, RBL2, RBM14, RBM18, RBM19, RBM22, RBM23, RBM25, RBM26, RBM27, RBM28,
RBM3, RBM33, RBM34, RBM39, RBM41, RBM42, RBM45, RBM47, RBM5, RBM8A, RBMXL1, RC3H2, RCC1, RCN2, RDH10, RDH14, RECQL, RECQL5, REG4, RER1, RERE, RETREG1, RETREG2, RETSAT, REV3L,
REXO1, REXO2, REXO4, RFC1, RFC2, RFC3, RFC4, RFC5, RFESD, RFT1, RFWD3, RFX1, RFX2, RGL1, RGMB, RGS5, RHBDD2, RHEBL1, RHOB, RHOBTB2, RHOBTB3, RHOC, RHOF, RHPN1, RIC8A,
RIC8B, RIMKLB, RIMOC1, RINT1, RIOK1, RIOK2, RIOK3, RITA1, RLIG1, RMDN3, RMI1, RNASEH2C, RNASEK, RNASEK-C17orf49, RND3, RNF10, RNF11, RNF111, RNF123, RNF125, RNF139, RNF141, RNF149, RNF181, RNF185,
RNF187, RNF19A, RNF20, RNF25, RNF26, RNF39, RNF40, RNF41, RNF43, RNF8, RNH1, RO60, ROCK2, RPA2, RPA3, RPAP2, RPAP3, RPE, RPF1, RPF2, RPGRIP1L, RPH3AL, RPIA, RPL10, RPL10A,
RPL11, RPL12, RPL13, RPL13A, RPL14, RPL17, RPL17-C18orf32, RPL18A, RPL21, RPL22, RPL22L1, RPL23A, RPL24, RPL26L1, RPL27A, RPL28, RPL29, RPL31, RPL35, RPL35A, RPL36, RPL37A, RPL41, RPL6, RPL7,
RPL7A, RPL8, RPLP2, RPN1, RPN2, RPP14, RPRD1B, RPRD2, RPS11, RPS13, RPS14, RPS15, RPS2, RPS20, RPS21, RPS26, RPS27, RPS27A, RPS28, RPS29, RPS3, RPS6, RPS6KB2, RPS8, RPS9,
RPSA, RPTOR, RPUSD2, RRAGB, RRAS, RRBP1, RRM1, RRM2B, RRN3, RRP15, RRS1, RSBN1L, RSL24D1, RSPH14, RSPRY1, RSRC2, RSU1, RTCA, RTEL1, RTEL1-TNFRSF6B, RTF1, RTF2, RTRAF, RTTN, RUFY1,
RUNDC1, RUNDC3B, RUVBL1, RUVBL2, RXRB, S100A11, S100A14, S100A16, S100A2, S100A6, S100P, SAAL1, SACK1E, SAMD12, SAMD4B, SAMTOR, SAP18, SAP30, SAP30BP, SAP30L, SAR1A, SARM1, SARNP, SARS2, SART1,
SART3, SATB2, SAXO2, SBNO1, SC5D, SCAF1, SCAF11, SCAF4, SCAMP2, SCAMP3, SCAMP4, SCAP, SCARB2, SCFD1, SCFD2, SCLY, SCNM1, SCP2, SCUBE2, SCYL3, SDAD1, SDCBP2, SDE2, SDF2, SDHAF3,
SDHD, SDSL, SEC11A, SEC11C, SEC22B, SEC23A, SEC23IP, SEC31A, SEC62, SECISBP2L, SEL1L, SELENOF, SELENOH, SELENOK, SELENOP, SELENOW, SEM1, SEMA3A, SEMA3B, SEMA3C, SEMA5A, SENP2, SEPTIN2, SEPTIN8, SEPTIN9,
SERBP1, SERPINB5, SERPINB6, SERPINI1, SERTAD1, SERTAD2, SERTAD3, SESN1, SESN2, SETD1B, SETD3, SETD5, SETD6, SETD9, SETDB1, SETDB2, SETMAR, SETX, SF1, SF3A1, SF3A3, SF3B3, SF3B5, SFPQ, SFSWAP,
SFT2D1, SFXN2, SGF29, SGMS1, SGMS2, SGO2, SGTA, SH2D2A, SH2D6, SH3BGR, SH3BGRL3, SH3RF2, SHARPIN, SHB, SHC1, SHC4, SHOC2, SHQ1, SIAH1, SIAH2, SIDT2, SIGMAR1, SIK3, SIKE1, SIN3A,
SIPA1L1, SIPA1L3, SIRT2, SIRT3, SKA3, SKAP2, SKIC2, SKIDA1, SKP1, SLC11A2, SLC12A6, SLC12A9, SLC15A4, SLC16A5, SLC1A5, SLC22A5, SLC25A12, SLC25A14, SLC25A16, SLC25A19, SLC25A25, SLC25A27, SLC25A3, SLC25A4, SLC25A40,
SLC25A42, SLC25A45, SLC25A46, SLC25A48, SLC25A51, SLC25A53, SLC26A2, SLC27A5, SLC29A2, SLC2A8, SLC30A10, SLC30A5, SLC30A6, SLC33A1, SLC35A4, SLC35B1, SLC35B4, SLC35H1, SLC36A1, SLC36A4, SLC38A1, SLC38A9, SLC39A6, SLC39A7, SLC39A9,
SLC44A2, SLC4A1AP, SLC52A3, SLC60A2, SLC6A6, SLC7A6OS, SLC7A8, SLC9A1, SLC9B1, SLC9C1, SLCO2B1, SLF1, SLF2, SLMAP, SLX4IP, SMAD3, SMAD7, SMAGP, SMARCAD1, SMARCAL1, SMARCC1, SMARCE1, SMG7, SMG8, SMIM10L1,
SMIM12, SMIM13, SMIM26, SMIM30, SMIM31, SMPD3, SMPD4, SMTN, SMU1, SMUG1, SNAP23, SNAPC1, SNAPC3, SNAPIN, SND1, SNF8, SNIP1, SNRNP27, SNRPB, SNRPB2, SNRPD1, SNRPD3, SNRPF, SNRPG, SNX1,
SNX11, SNX16, SNX24, SNX3, SNX33, SNX4, SNX5, SOCS1, SOCS4, SOCS5, SOD2, SORBS3, SOS1, SOX12, SOX6, SOX7, SP1, SP100, SP2, SP7, SPAG16, SPAG7, SPAG9, SPAST, SPATA1,
SPATA17, SPATA24, SPATA33, SPATA4, SPATA7, SPATS2L, SPC25, SPCS1, SPCS2, SPCS3, SPEF2, SPG21, SPG7, SPICE1, SPINK5, SPINK6, SPNS1, SPOUT1, SPPL2A, SPRED1, SPRED2, SPRTN, SPRY4, SPRYD3, SPRYD4,
SPSB3, SPTLC1, SPTY2D1, SQSTM1, SRA1, SRCAP, SRD5A1, SREBF2, SREK1, SREK1IP1, SRFBP1, SRGAP3, SRI, SRP19, SRP54, SRPRA, SRRM1, SRSF3, SRSF4, SRSF5, SS18, SSNA1, SSR3, SSTR5, SSX2IP,
ST13, ST3GAL2, STARD10, STARD4, STAT1, STAT2, STAT3, STAT6, STAU1, STIL, STING1, STIP1, STK10, STK11IP, STK25, STK36, STK38, STK40, STMN3, STN1, STPG1, STPG4, STRADB, STRAP, STRIP1,
STT3B, STX12, STX18, STX3, STX6, STX8, STXBP1, STYK1, STYXL1, SUB1, SUCLA2, SUCLG1, SUGCT, SUGP1, SULT1C2, SUMF1, SUMF2, SUN1, SUN2, SUPT16H, SUPT4H1, SUPT5H, SUPT6H, SUPT7L, SUPV3L1,
SUV39H2, SWI5, SWT1, SYMPK, SYNCRIP, SYNE2, SYNRG, SYS1, SYS1-DBNDD2, SYT12, SYTL5, SYVN1, TAB1, TACO1, TADA2B, TADA3, TAF11, TAF13, TAF1A, TAF5, TAF6, TANC1, TAOK1, TAOK3, TAP1,
TARDBP, TARS2, TAS1R1, TBC1D10B, TBC1D12, TBC1D16, TBC1D19, TBC1D22A, TBC1D22B, TBC1D31, TBC1D32, TBC1D8B, TBCCD1, TBCE, TBCEL, TBCK, TBL1XR1, TBL2, TBL3, TBX3, TBX6, TCEANC2, TCF19, TCF3, TCTN1,
TCTN2, TCTN3, TDG, TDRKH, TECPR1, TEDC1, TENT2, TENT5A, TENT5C, TEPSIN, TERF2, TERF2IP, TEX10, TEX9, TFAM, TFF2, TFIP11, TGOLN2, THADA, THAP1, THAP10, THAP11, THAP2, THAP7, THBS3,
THEM6, THOC1, THOC6, THOP1, THRAP3, THUMPD3, THYN1, TIAL1, TICAM2, TICRR, TIGD4, TIGD7, TIMELESS, TIMM17B, TIMM22, TIMM29, TIMM44, TIMM8B, TIMM9, TINAGL1, TINF2, TIPIN, TJAP1, TJP2, TJP3,
TK1, TKFC, TLCD1, TLE3, TLE4, TLN1, TLN2, TLNRD1, TM2D1, TM2D3, TM4SF20, TM4SF4, TM7SF2, TM9SF2, TM9SF4, TMA16, TMA7, TMBIM1, TMBIM4, TMBIM6, TMCC1, TMCC3, TMCO1, TMCO6, TMED10,
TMED7, TMED8, TMEM101, TMEM102, TMEM105, TMEM107, TMEM109, TMEM11, TMEM115, TMEM116, TMEM128, TMEM138, TMEM140, TMEM150B, TMEM160, TMEM161B, TMEM167A, TMEM169, TMEM175, TMEM179B, TMEM183A, TMEM184C, TMEM186, TMEM192, TMEM203,
TMEM205, TMEM208, TMEM209, TMEM214, TMEM216, TMEM217, TMEM218, TMEM231, TMEM232, TMEM237, TMEM238, TMEM238L, TMEM248, TMEM259, TMEM263, TMEM267, TMEM268, TMEM33, TMEM38B, TMEM41A, TMEM53, TMEM59, TMEM62, TMEM67, TMEM70,
TMEM87A, TMEM9, TMEM91, TMF1, TMOD3, TMPRSS4, TMTC2, TMTC3, TMUB2, TMX4, TNFAIP1, TNFRSF10D, TNFRSF1A, TNFSF9, TNIK, TNIP1, TNK1, TNKS, TNKS2, TNPO1, TNPO2, TNPO3, TNRC18, TOB2, TOGARAM1,
TOM1L2, TOMM22, TOMM6, TOMM7, TOMM70, TOP2A, TOPBP1, TOR1AIP2, TOR2A, TOR3A, TOR4A, TP53, TP53BP1, TPBG, TPD52, TPD52L2, TPM1, TPP1, TPR, TPRKB, TPT1, TPX2, TRA2A, TRAF4, TRAF6,
TRAIP, TRAK2, TRAPPC14, TRAPPC2L, TRAPPC3, TRDMT1, TREX1, TRIAP1, TRIB1, TRIB3, TRIM15, TRIM16, TRIM2, TRIM33, TRIM35, TRIM36, TRIM38, TRIM41, TRIM45, TRIM52, TRIM68, TRIP12, TRIP4, TRIT1, TRMO,
TRMT10C, TRMT11, TRMT1L, TRMT44, TRMT6, TRMT61B, TROAP, TRUB1, TSACC, TSC1, TSC2, TSC22D4, TSEN15, TSEN2, TSFM, TSGA10, TSHZ1, TSLIG1, TSLIG3A, TSLIG3B, TSLIG3C, TSNAX, TSNAX-DISC1, TSNAXIP1, TSPAN1,
TSPAN12, TSPAN13, TSPAN8, TSPYL4, TSR1, TSSC4, TSSK6, TSTD1, TSTD2, TTBK1, TTC1, TTC12, TTC13, TTC19, TTC23L, TTC27, TTC31, TTC4, TTC5, TTC8, TTF1, TTI1, TTI2, TTLL1, TTLL12,
TTLL9, TUBB4B, TUBE1, TUBG2, TUBGCP5, TUFT1, TULP3, TUT1, TUT7, TWNK, TXNDC12, TXNDC15, TXNDC17, TXNDC9, TXNIP, TXNL1, TXNL4A, TYSND1, TYW1, U2AF1L4, U2AF2, UBA5, UBAP1, UBAP2, UBB,
UBC, UBE2B, UBE2D2, UBE2M, UBE2O, UBE2T, UBE2V1, UBE3A, UBE3B, UBE4A, UBFD1, UBIAD1, UBL5, UBL7, UBLCP1, UBN2, UBOX5, UBP1, UBQLN1, UBQLN4, UBR1, UBR2, UBR4, UBXN1, UBXN11,
UBXN2B, UBXN6, UBXN8, UCHL3, UCHL5, UCKL1, UFD1, UFSP1, UFSP2, UGP2, UHMK1, UHRF2, UIMC1, ULBP1, ULBP3, UMAD1, UNC13D, UNK, UPF3B, UPP1, UQCC1, UQCC4, UQCC6, UQCR10, UQCR11,
UQCRC2, UQCRH, UQCRQ, URB1, URM1, UROS, USE1, USF3, USO1, USP14, USP16, USP20, USP28, USP30, USP34, USP35, USP39, USP40, USP42, USP5, USP53, USP54, USP8, UTP11, UTP18,
UTP25, UTRN, UVRAG, UVSSA, VAC14, VAMP1, VAMP7, VAPA, VARS2, VCP, VCPIP1, VDAC3, VGLL4, VIL1, VILL, VIPAS39, VKORC1, VMA12, VMAC, VMP1, VPS11, VPS13B, VPS13C, VPS25, VPS26B,
VPS33A, VPS35, VPS39, VPS41, VPS50, VPS53, VPS54, VPS72, VRK1, VRK2, VTA1, VTI1B, VWA3B, VWA8, WAPL, WASHC5, WBP1, WBP11, WBP2, WDCP, WDFY2, WDHD1, WDPCP, WDR11, WDR19,
WDR24, WDR3, WDR31, WDR33, WDR35, WDR43, WDR46, WDR54, WDR55, WDR5B, WDR6, WDR7, WDR73, WDR74, WDR75, WDR77, WDR81, WDR83, WDR83OS, WDR87, WDR89, WDR93, WDTC1, WFDC3, WHAMM,
WIPF2, WIPI2, WNK1, WRAP53, WRNIP1, WSB2, WTAP, WWOX, WWP2, XAB2, XPC, XPNPEP1, XPNPEP3, XPO4, XPO5, XPOT, XRCC1, XRCC4, XRCC5, XRN1, XRRA1, XTBD1, YAE1, YAP1, YARS2,
YBEY, YBX3, YIPF2, YJU2B, YKT6, YOD1, YTHDC1, YWHAE, YWHAQ, YY1AP1, ZBBX, ZBED11, ZBED3, ZBED8L, ZBTB11, ZBTB22, ZBTB26, ZBTB35, ZBTB4, ZBTB40, ZBTB45, ZBTB5, ZBTB6, ZC2HC1C, ZC3H10,
ZC3H13, ZC3H15, ZC3H3, ZC3HC1, ZCCHC14, ZCCHC8, ZCCHC9, ZCWPW1, ZDHHC16, ZDHHC4, ZDHHC7, ZEB1, ZFAND1, ZFAND2A, ZFAND6, ZFC3H1, ZFHX3, ZFP2, ZFP36, ZFP90, ZFPL1, ZFYVE1, ZFYVE16, ZFYVE19, ZFYVE26,
ZFYVE28, ZGPAT, ZKSCAN2, ZKSCAN3, ZKSCAN5, ZMAT2, ZMAT3, ZMAT5, ZMPSTE24, ZMYM6, ZNF106, ZNF12, ZNF121, ZNF142, ZNF143, ZNF165, ZNF169, ZNF17, ZNF18, ZNF180, ZNF19, ZNF2, ZNF200, ZNF211, ZNF212,
ZNF213, ZNF217, ZNF219, ZNF225, ZNF226, ZNF227, ZNF23, ZNF232, ZNF263, ZNF266, ZNF277, ZNF280D, ZNF281, ZNF282, ZNF292, ZNF3, ZNF311, ZNF317, ZNF324, ZNF324B, ZNF326, ZNF337, ZNF346, ZNF354A, ZNF354B,
ZNF37A, ZNF383, ZNF384, ZNF394, ZNF395, ZNF397, ZNF398, ZNF407, ZNF408, ZNF414, ZNF425, ZNF426, ZNF440, ZNF444, ZNF451, ZNF48, ZNF487, ZNF490, ZNF497, ZNF500, ZNF501, ZNF502, ZNF510, ZNF514, ZNF526,
ZNF546, ZNF554, ZNF557, ZNF561, ZNF562, ZNF57, ZNF573, ZNF580, ZNF581, ZNF584, ZNF585B, ZNF587B, ZNF589, ZNF599, ZNF609, ZNF619, ZNF620, ZNF627, ZNF628, ZNF654, ZNF669, ZNF674, ZNF689, ZNF691, ZNF696,
ZNF709, ZNF721, ZNF740, ZNF747, ZNF749, ZNF770, ZNF774, ZNF776, ZNF782, ZNF79, ZNF791, ZNF799, ZNF8, ZNF805, ZNF827, ZNF830, ZNF837, ZNF860, ZNF862, ZNF92, ZNRD2, ZNRF1, ZNRF2, ZPR1, ZRANB3,
ZSCAN20, ZSCAN21, ZSCAN22, ZSCAN26, ZSCAN31, ZSCAN9, ZSWIM1, ZSWIM3, ZSWIM7, ZSWIM8, ZSWIM9, ZUP1, ZW10, ZWINT, ZYX, ZZZ3
